Organism: Caenorhabditis elegans
Source: Alliance of Genome Resources curated wild-type expression

Genes expressed here (1):
- pnc-1 (nicotinamidase): (Nematoda Life Stage, in situ reporter) PMID:19820182

Structure: Z1.papappap
Dorsal uterus; cell of pedigree Z1.papappap.
Identifier: WBbt:0004113
Parent terms: is a dorsal uterine precursor cell; is a uv2
